# Activated double-positive T cell, Liver, Hepatocellular Carcinoma

Organism: Homo sapiens
Source: CellMarker 2.0
Tissue: Liver
Condition: Hepatocellular Carcinoma

Marker genes (2):
- CD70 (CD70 molecule): review (PMID 35304295)
- GNA15 (G protein subunit alpha 15): review (PMID 35304295)

Papers: Understanding initiation and progression of hepatocellular carcinoma through single cell sequencing. Biochimica et biophysica acta. Reviews on cancer 2022 (PMID 35304295)
